Set: nhr-6
Species: Caenorhabditis elegans
Database: WormEnrichr library PPI Hubs BioGRID 2018
Set type: interaction partners of the named gene

Genes (20):
aak-2, F33H2.6, gei-4, icp-1, mat-3, mom-4, pas-4, pas-7, rpn-1, rpn-12, rpt-2, rpt-6, sek-1, sna-3, tap-1, thoc-2, tol-1, Y17G9B.5, Y53G8B.1, zyg-9
